Organism: Homo sapiens
Source: Harmonizome dataset Pathway Commons Protein-Protein Interactions
Set type: interacting protein
Association: protein-protein associations from low-throughput or high-throughput protein-protein interaction data
Measurement: association by data aggregation

Genes (411):
RPS21, MRTFA, RAG1, AHNAK, ZMYM4, H1-1, FASTKD1, TMEM131L, NPTX2, PGR, MYO1D, OTUD4, MTA2, SGO2, NUP98, DHX58, NAIP, CXXC1, CALD1, TAF4B, TAF3, SHE, DACT1, HMGXB4, CAVIN3,
TPH1, DDX24, FAF2, DCAF12L2, SMARCD2, HNRNPC, RBM10, TNR, OBSCN, SNRPD2, BACC1, ABCA9, DENND3, UHRF2, RAD17, SLC25A10, LAS1L, FLNA, ADNP, NOMO2, H3-3A, PPP1R3A, BRD10, ERP44, GFPT1,
SYNE1, PDHA2, SSB, ALPK3, GTF3C4, TNPO1, MYO18A, PADI2, CENPV, SMARCA1, ZNF541, QPCTL, KALRN, SQSTM1, XYLT1, ITGAL, FANCM, SUCLG1, GNL3, SIPA1L3, TEX2, PITX2, MTRF1, JUN, H3C2,
AHNAK2, ALYREF, TENM2, LGALS7B, MOV10, MYC, PPIP5K2, DIP2B, ATP5F1C, CDK5RAP2, HOXB5, MRGBP, KRI1, TAF5, ETV3, IL1B, CTBP1, H2AZ1, YBX1, LCN12, MATN4, PLEKHH1, EPC1, BUB1, FOXC2,
ATP5PO, CSF1, TUBB3, CDV3, ERCC6L2, PGD, MED12L, DENND6B, H1-4, LUZP1, NPC1L1, TAF2, FZD10, KMT2B, TNS2, PSMC1, RPS16, TRAK1, HSPB1, SATB2, CHAF1A, CALCOCO2, ZNF33A, PSMD2, LGALS1,
DUSP15, AGPAT1, CDC26, CEP55, POP4, PALD1, ZBTB18, WDR5, SDF4, MIDEAS, ZNF703, TXN, PPP2R3B, NFE2L2, TRRAP, SCML2, ETV6, PDLIM4, CDC42EP1, XKRX, POLG, ZNF462, KMT2A, AP4B1, PSMA3,
H1-2, SUCLG2, ABCA1, CEP350, KNL1, ASH2L, CNTN5, CYBA, MAP3K7, USP48, ATP6V1D, DNAH8, PPA2, CHD1, HIRA, IMMT, ACACA, TUBB6, AHDC1, HOXA10, ZC3H7B, USP36, SETX, ELP4, SBNO2,
KDM5A, MAP3K1, ILF2, CEP135, KIF20B, KARS1, HSD17B4, FN1, EED, MAP3K5, ANLN, RIMS2, MCF2L2, PLOD2, NEDD8, AIFM2, GEMIN5, EHHADH, C4A, NRDC, ZNF586, CLEC11A, ZZEF1, TBP, RALGAPA1,
DYNLRB1, UBTF, PRKAR1B, H2AC4, SMC6, MFHAS1, KIAA0319, TAF12, USP10, RBM39, SDHA, TAF9B, CNOT11, TAF9, RBFA, ELFN1, SHANK2, GSK3B, NAV3, ZNF106, DNAJB12, RING1, RBBP7, IGF2BP3, FOSL2,
SMARCA5, RFX7, KEAP1, RUNX2, ABRA, ARID5B, WIPF1, RBFOX2, ULK2, PKM, KANK2, KLF10, MAGEB10, HADHB, CKAP4, SACS, MAGI1, H4C6, CBX6, SIRT7, IL16, TBL2, RRP1B, TAF6, ILF3,
ARFGAP1, TRABD2A, IGF2BP2, RBBP5, SEC11C, LBX2, CFAP91, DPY30, YAF2, CNOT4, RAB11FIP5, TMPRSS11A, IGF2BP1, TAF8, ACTC1, TAF1B, LTV1, AKAP8, GPR158, CBFB, SMYD4, KIF12, SNX19, HCFC2, MAX,
PCBP2, SNRPF, CYP2U1, RPP30, SQOR, SPATA31H1, FRMPD4, HK1, H2BC3, PFDN2, TAF4, PHF6, TAF13, UQCRFS1, RPS2, DDX47, NUMA1, ST6GALNAC6, TDG, RTL9, USF1, SMAD2, PABPC1, POLR3A, PHF20,
RPL26L1, MUC3A, SAMD9L, EP400, SMTN, PHC2, PRR11, EXOSC1, RUNX1, MAP7D1, ESF1, WDFY3, CTR9, ZC3H18, CFL1, CEP170, H1-10, CHAF1B, NPR1, TRAP1, ARID4B, ZBTB40, CSMD2, SMAD3, UBA52,
FERMT3, RBBP4, H2BC14, MAST4, SERPINH1, TOPAZ1, NCOR2, FAM117B, ERBIN, DPM1, DNMT1, ING1, PRG4, NFIL3, RPS27L, TUFM, GABRR1, UBA1, LRP1B, NUCLEOLIN, H3-4, SUMO2, TUBA4A, ZNF33B, PREX2,
UBC, FRMD6, TAF1, LIMS1, RAD50, MCM4, SH3RF1, BRWD1, BICRA, MRPL14, RRM1, H3C15, ARG1, FZR1, MUC5AC, HCFC1, MCTP2, MAZ, PRRC2A, CCM2L, CROCC, CACNA1G, TRPM1, DIRAS2, ZNF354B,
PLA2G4A, PDS5B, ING2, ADAMTS20, CLSTN1, MAP1A, TAF11, NCOR1, TNFRSF18, BAHCC1, OPHN1, CPSF2, KCNG3, UBE2O, MIB1, ZFHX3, ATM, DDX51, PHF8, ACACB, TAF7, AGK, TAF10, RNF2, KHDRBS1,
ZNF740, ABCB1, PTBP1, DYNC1LI1, LOX, INSM1, RPRD2, TPP1, PML, NOA1, AJAP1

Gene list: BPTF
bromodomain PHD finger transcription factor. This gene was identified by the reactivity of its encoded protein to a monoclonal antibody prepared against brain homogenates from patients with Alzheimer's disease. Analysis of the original protein (fetal Alz-50 reactive clone 1, or FAC1), identified as an 810 aa protein containing a DNA-binding domain and a zinc finger motif, suggested it might play a role in the regulation of transcription. High levels of FAC1 were detected in fetal brain and in patients with neurodegenerative diseases. The protein encoded by this gene is actually much larger than originally thought, and it also contains a C-terminal bromodomain characteristic of proteins that regulate transcription during proliferation. The encoded protein is highly similar to the largest subunit of the Drosophila NURF (nucleosome remodeling factor) complex. In Drosophila, the NURF complex, which catalyzes nucleosome sliding on DNA and interacts with sequence-specific transcription factors, is necessary for the chromatin remodeling required for transcription. Two alternative transcripts encoding different isoforms have been described completely. [provided by RefSeq, Jul 2008] (NCBI Entrez Gene Database, 2186)
Link: http://www.ncbi.nlm.nih.gov/gene/2186
